Organism: Mus musculus
Source: miEAA, miRTarBase mature

microRNAs (3):
mmu-miR-15a-5p mmu-miR-24-3p mmu-miR-541-5p

microRNA set: Vhl
